# chondrocyte differentiation

Organism: Danio rerio
Source: ZFIN single-gene phenotypes, by affected structure or process
Aspect: biological process

The process in which a chondroblast acquires specialized structural and/or functional features of a chondrocyte. A chondrocyte is a polymorphic cell that forms cartilage.

Genes whose perturbation gives this phenotype (11):
- tmem165 (transmembrane protein 165): (disrupted) WT + MO2-tmem165 ZDB-PUB-150123-8
- disp1 (dispatched RND transporter family member 1): (process quality) disp1<tm15a/tm15a> ZDB-PUB-091215-20
- runx2b (RUNX family transcription factor 2b): (delayed) WT + MO5-runx2b ZDB-PUB-061020-9
- rnf2 (ring finger protein 2): (decreased process quality) rnf2<ibl31/ibl31> ZDB-PUB-130927-13; (decreased process quality) rnf2<ibl30/ibl30> ZDB-PUB-130927-13
- b4galt7 (beta-1,4-galactosyltransferase 7): (disrupted) b4galt7<hi1516Tg/hi1516Tg> ZDB-PUB-060616-39; (disrupted) b4galt7<hi4063aTg/hi4063aTg> ZDB-PUB-060616-39
- sec24d (SEC24 homolog D, COPII coat complex component): (arrested) sec24d<m606/m606> (AB) ZDB-PUB-100511-10; (arrested) sec24d<m494/m494> (AB) ZDB-PUB-100511-10
- col11a2 (collagen, type XI, alpha 2): (delayed) WT + MO1-col11a2 ZDB-PUB-090731-13
- irx1a (iroquois homeobox 1a): (disrupted) WT + MO1-irx1a ZDB-PUB-041022-7
- loxl3b (lysyl oxidase like 3b): (decreased occurrence) WT + MO1-loxl3b + MO4-tp53 ZDB-PUB-110124-1
- runx3 (RUNX family transcription factor 3): (delayed) WT + MO1-runx3 ZDB-PUB-061020-9
- sufu (suppressor of fused homolog (Drosophila)): (disrupted) sufu<tm146d/tm146d> ZDB-PUB-050831-3

Further genes annotated to more specific terms (5):
ewsr1a, fam20b, gfpt1, mbtps1, xylt1

Identifier: GO:0002062
Parent terms: is a cell differentiation; part of cartilage development
Child terms with annotated genes: chondrocyte development (5)
